# presynaptic endocytosis

Organism: Homo sapiens
Source: Gene Ontology annotations
Aspect: biological process
Evidence codes: IEA electronic annotation

A vesicle-mediated transport process in which the presynapse take up external materials or membrane constituents by the invagination of a small region of the plasma membrane to form a new membrane-bounded vesicle.

Genes annotated directly: involved in, IEA (4):
CALM1 CALM2 CALM3 NECAP1

Further genes annotated to more specific terms (52):
SYNJ1, SCRIB, ARF6, PACSIN1, AP3S2, ITSN1, CLTB, AP2A1, SNCA, EPS15L1, DNAJC6, CANX, SNCB, DNM2, AMPH, BIN1, STON2, BLTP1, SYNJ2, AP1G1, CAPN2, AP2S1, SH3GL1, CLTA, AP2A2,
GAK, NLGN3, DIAPH1, DNM3, AP3S1, DNM1, MX2, OPHN1, CDK5, PIK3C3, SNCG, MX1, FCHO2, PIP5K1C, VAMP2, CTBP1, AP3D1, STX1A, SH3GL2, AP3M2, ITSN2, AP2B1, AP2M1, STON1, BTBD8,
RAB27B, AP3B2

Identifier: GO:0140238
Parent terms: is a endocytosis; is a establishment of localization in cell
Child terms with annotated genes: synaptic vesicle endocytosis (52)
